Organism: Homo sapiens
Source: Enrichr library DisGeNET
Set type: genes associated with a disease
Resource: https://www.disgenet.org

Genes (41):
ABCA1 ABCG1 ABL1 AIP CD36 CDH23 CDKN1B CEL CSF1 CSF1R CSF2 CSF2RA CSF2RB CYP27A1 FCGR2A FCGR2B FCGR2C GLI3 IL10 IL3 IL5 MARS1 MEN1 MKKS MMP2
MMP9 MUC1 PARP9 PPARG PRL RET SFTPB SLC27A5 SLC7A6 SLC7A7 SOAT1 TP53 TPR UCP1 VDR ZNF141

Set: PITUITARY ADENOMA PREDISPOSITION (disorder)
